CERS6-AS1
Homo sapiens, miEAA, NPInter mature

microRNAs (50):
hsa-miR-103a-2-5p, hsa-miR-106a-3p, hsa-miR-106b-3p, hsa-miR-10a-3p, hsa-miR-10b-3p, hsa-miR-1298-5p, hsa-miR-133b, hsa-miR-135b-5p, hsa-miR-139-3p, hsa-miR-152-3p, hsa-miR-15b-5p, hsa-miR-16-1-3p, hsa-miR-185-3p, hsa-miR-190a-5p, hsa-miR-195-3p, hsa-miR-199a-5p, hsa-miR-199b-5p, hsa-miR-202-3p, hsa-miR-20b-3p, hsa-miR-302a-3p, hsa-miR-302b-3p, hsa-miR-302d-3p, hsa-miR-3167, hsa-miR-338-3p, hsa-miR-339-5p,
hsa-miR-340-5p, hsa-miR-361-3p, hsa-miR-370-3p, hsa-miR-374a-3p, hsa-miR-374b-3p, hsa-miR-376a-3p, hsa-miR-376b-3p, hsa-miR-382-5p, hsa-miR-409-5p, hsa-miR-410-3p, hsa-miR-424-5p, hsa-miR-455-3p, hsa-miR-4644, hsa-miR-485-3p, hsa-miR-486-3p, hsa-miR-497-3p, hsa-miR-503-3p, hsa-miR-506-3p, hsa-miR-519d-3p, hsa-miR-520f-3p, hsa-miR-526b-3p, hsa-miR-582-3p, hsa-miR-6884-5p, hsa-miR-876-5p, hsa-miR-93-3p
